CTD Gene-Chemical Interactions
Organism: Homo sapiens
Source: Harmonizome
Chemical-gene interactions curated from literature

Josamycin: CR1, ITGB2
biphosphinic palladacycle complex: CASP3, CASP6
4-phenylbutylamine: ABCC4
bufuralol: CYP1A2, CYP2C19, CYP2C8, CYP2C9, CYP2D6
  A benzofuran that has formula C16H23NO2. (Chemical Entities of Biological Interest Ontology, CHEBI_34593)
selenocystine: NFE2L2, NQO1, SLC3A1, TXNRD1, XPA
  A diselenide that has formula C6H12N2O4Se2. (Chemical Entities of Biological Interest Ontology, CHEBI_28553)
PD 156252: EDNRA, EDNRB
diazoxon: ACHE, ALB, BCHE, CNR1, NCEH1, PON1
  An organic phosphate that is diethyl hydrogen phosphate in which the hydrogen of the hydroxy group has been replaced by a 6-methyl-2-(propan-2-yl)pyrimidin-4-yl group. It is a metabolite of the pesticide diazinon. (Chemical Entities of Biological Interest Ontology, CHEBI_83533)
Indapamide: ADRA2A, MAPK1, MAPK3, REN, SLC22A2
VX-745: IL6, SLC22A2, TNF, VEGFA
aminochrome 1: CASP3, CYCS, NQO1
butoconazole: NR1I2
trisialoganglioside GT1: CD14, ST8SIA1, TLR4
fusaproliferin: KDR
Nitrobenzenes: AR
  A C-nitro compound with formula C6H(6-n)(NO2)n (n can be from 1 up to 6, but is usually 1, 2 or 3). A closed class. (Chemical Entities of Biological Interest Ontology, CHEBI_48109)
Triazolam: BDNF, CYP3A4, SLC22A2, SLC22A6, TRH, TRHR
  A triazolobenzodiazepine that has formula C17H12Cl2N4. (Chemical Entities of Biological Interest Ontology, CHEBI_9674)
bafilomycin A: CHEK1, IL1B, IL6, ITGAM, PARP1, SQSTM1
illudin S: GSR
  A sesquiterpenoid that has formula C15H20O4. (Chemical Entities of Biological Interest Ontology, CHEBI_5867)
D-JNKI-1: BAX, BCL2L11, CASP3, JUN, MAPK9, TNF
benzofuran: AHR, CYP19A1, CYP1A2
Ethosuximide: CYP19A1, CYP2E1, CYP3A4, KCNJ3, KCNJ5, KCNJ6
  A dicarboximide that is pyrrolidine-2,5-dione in which the hydrogens at position 3 are substituted by one methyl and one ethyl group. An antiepileptic, it is used in the treatment of absence seizures and may be used for myoclonic seizures, but is ineffective against tonic-clonic seizures. (Chemical Entities of Biological Interest Ontology, CHEBI_4887)
trigonelline: NFE2L2
triphenylethylene: AR, SHBG
  A stilbenoid that has formula C20H16. (Chemical Entities of Biological Interest Ontology, CHEBI_35034)
ruboxistaurin: MAPK1, MAPK3, NOS2, PRKCB, RELA
Cholecystokinin: CCKAR, CCKBR
vestipitant: TACR1
Sparteine: CYP2D6, SLC22A2
  A quinolizidine alkaloid fundamental parent that has formula C15H26N2. (Chemical Entities of Biological Interest Ontology, CHEBI_28827)
sangre de grado: MPO
dioxybenzone: AFP, ESR1, ESR2, SHBG
Polymethyl Methacrylate: IL6
  An acrylic polymer, composed of poly(methyl methacrylate) macromolecules. (Chemical Entities of Biological Interest Ontology, CHEBI_61369)
ciklavit: CAT
